Organism: Homo sapiens
Source: Enrichr library Rare Diseases GeneRIF Gene Lists
Set type: genes associated with a disease
Resource: https://www.ncbi.nlm.nih.gov/gene/about-generif

Genes (144):
AKT1, ANGPT2, AURKA, BCL3, BNIP3, BSG, CCL3, CCN1, CCND1, CCND2, CCND3, CD19, CD274, CD38, CD8A, CDK2, CDKN1B, CDKN2A, CDKN2B, CDKN2C, CKS1B, CSNK1A1, CST3, CTLA4, CTNNB1,
CXCL12, CXCL9, CXCR4, DCC, DCN, DICER1, DKC1, DKK1, EEF1A2, EGLN1, EGLN3, EGR1, EPHA3, EPO, EPOR, ESM1, EVL, FASLG, FGF23, FOXP1, FOXP3, GFOD3P, GSTP1, H2AX, HAS1,
HGF, HLA-G, HPSE, IER3, IFNG, IGFBP2, IGFBP3, IGH, IL10, IL11, IL17A, IL1B, IL21R, IL2RA, IL33, IL6, IL7R, JAG1, JAG2, JAK2, JUN, KDR, KIT, KLRK1, KRAS,
LCN2, LECT2, LY9, MAG, MAGEC1, MALAT1, MAPK8, MBP, MET, MICA, MIR129-2, MIR15A, MIR16-1, MIR203A, MIR21, MIR320A, MIR320B1, MIR342, MIR375, MRE11, MYC, MYD88, NBEA, NLRP3, NOTCH1,
NRAS, PF4, PLAU, PLAUR, POSTN, POT1, PPP2R2B, PTGS2, PTP4A3, PTX3, RAD50, RASSF1, RPA1, RUNX2, SAMSN1, SDC1, SELENOW, SEMA3A, SF3B1, SFRP1, SFRP2, SFRP4, SFRP5, SMAD2, SOCS1,
SOX2, SPP1, SPRY2, SRC, STOML2, TANK, TEK, TERF1, TERF2, TGFB1, TNFRSF17, TNFSF10, TP53, TP73, TRAF6, ULK4, VCAM1, VEGFA, XPO1

Set: Monoclonal gammopathy of undetermined significance
